Organism: Mus musculus
Source: TransmiR v3, literature

Activated microRNAs (1):
- mmu-mir-210: PMID 23960236

Transcription factor: Pou2f2 (POU domain, class 2, transcription factor 2)
